Organism: Homo sapiens
Source: miEAA, GO Annotations indirect mature

microRNAs (105):
hsa-miR-5693 hsa-miR-124-3p hsa-miR-194-3p hsa-miR-4505 hsa-miR-6832-3p hsa-miR-6883-5p hsa-miR-6873-5p hsa-miR-4669 hsa-miR-4422 hsa-miR-2355-5p hsa-miR-2110 hsa-miR-7974 hsa-miR-6793-3p hsa-miR-551b-5p hsa-miR-6879-3p hsa-miR-6842-3p hsa-miR-6825-5p hsa-miR-6747-3p hsa-miR-6773-3p hsa-let-7b-5p hsa-miR-204-5p hsa-miR-4481 hsa-miR-5094 hsa-miR-665 hsa-miR-6127
hsa-miR-198 hsa-miR-5787 hsa-miR-6133 hsa-miR-4635 hsa-miR-1277-5p hsa-miR-3612 hsa-miR-3153 hsa-miR-4745-5p hsa-miR-1296-3p hsa-miR-6785-5p hsa-miR-149-3p hsa-miR-4430 hsa-miR-6849-3p hsa-miR-3657 hsa-miR-6733-5p hsa-miR-500b-3p hsa-miR-4270 hsa-miR-6077 hsa-miR-320a-3p hsa-miR-889-5p hsa-miR-6754-5p hsa-miR-4469 hsa-miR-3180-5p hsa-miR-214-5p hsa-miR-6129
hsa-miR-3679-3p hsa-miR-3135b hsa-miR-513a-5p hsa-miR-491-5p hsa-miR-6765-5p hsa-miR-6867-3p hsa-miR-488-3p hsa-miR-7114-5p hsa-miR-504-3p hsa-miR-7113-3p hsa-miR-4685-3p hsa-miR-143-5p hsa-miR-215-3p hsa-miR-4687-3p hsa-miR-3197 hsa-miR-122-5p hsa-miR-6739-5p hsa-miR-335-5p hsa-miR-4728-5p hsa-miR-4441 hsa-miR-4725-3p hsa-miR-4787-5p hsa-miR-7150 hsa-miR-4763-3p hsa-miR-1827
hsa-miR-6511a-5p hsa-miR-4736 hsa-miR-6887-3p hsa-miR-6722-5p hsa-miR-6795-3p hsa-miR-6130 hsa-miR-6811-3p hsa-miR-6892-3p hsa-miR-1910-3p hsa-miR-6870-5p hsa-miR-4723-5p hsa-miR-5698 hsa-miR-4271 hsa-miR-4649-3p hsa-miR-1-3p hsa-miR-1207-5p hsa-miR-6780b-5p hsa-miR-211-5p hsa-miR-650 hsa-miR-1197 hsa-miR-6499-3p hsa-miR-6826-3p hsa-miR-7111-5p hsa-miR-3652 hsa-miR-7153-3p
hsa-miR-6514-3p hsa-miR-2467-3p hsa-miR-4510 hsa-miR-4287 hsa-miR-484

microRNA set: Weibel-Palade body (GO:0033093)
